Set: Mitochondrial ribosome
Species: Homo sapiens
Database: Enrichr library Jensen COMPARTMENTS
Set type: proteins located in a subcellular compartment
Resource: http://compartments.jensenlab.org/

Genes (76):
CHCHD1 CIMAP2 DAP3 E7EVK2 GADD45GIP1 KGD4 MPV17L2 MRPL10 MRPL11 MRPL12 MRPL13 MRPL14 MRPL15 MRPL16 MRPL17 MRPL18 MRPL19 MRPL2 MRPL20 MRPL21 MRPL22 MRPL23 MRPL27 MRPL28 MRPL3
MRPL32 MRPL33 MRPL34 MRPL35 MRPL36 MRPL37 MRPL39 MRPL4 MRPL40 MRPL41 MRPL42 MRPL43 MRPL46 MRPL47 MRPL48 MRPL49 MRPL51 MRPL52 MRPL55 MRPL57 MRPL58 MRPL9 MRPS11 MRPS12 MRPS14
MRPS15 MRPS17 MRPS18A MRPS18B MRPS18C MRPS2 MRPS21 MRPS22 MRPS24 MRPS26 MRPS28 MRPS31 MRPS33 MRPS35 MRPS5 MRPS6 MRPS7 MRPS9 MTERF4 MTG1 MTG2 MTRFR NDUA7 NDUFA7 NSUN3
NSUN4
